# 769P KIDNEY

Organism: Homo sapiens
Source: Enrichr library Cancer Cell Line Encyclopedia
Set type: genes highly expressed in a cancer cell line relative to other lines
Resource: https://portals.broadinstitute.org/ccle/home

Genes (82):
ABCC9 ABRA ACMSD ADAP2 ADGRF2P AFF1 AMN ARSL ATRNL1 BHMT2 C6orf58 CCDC198 CLDN2 CMTM1 CSF2 DIP2C-AS1 DISP1 DZANK1 EFHB EGOT ENTREP2 EPHA7 FERD3L FGFR4 FOXC2
GAL3ST1 GCM1 GGTLC1 GLYATL1 HGD HNF1B HOGA1 IGFN1 ISM1 KAAG1 KCNJ13 KCNJ16 LHX1 LINC00488 LOC100505562 LOC100505650 LOC100506498 LOC100652994 LOC388630 MIOX MYOM3 NEURL3 NPY5R OTUB2 PAPPA2
PARD3 PAX8 PDE10A PDGFB PPP2R2C PXDNL QRFPR RGS22 RNF121 RRAD SDCCAG8 SLC17A1 SLC17A3 SLC26A7 SLC3A1 SLC4A4 SLC60A2 SPART-AS1 SPATA4 SUFU TIMD4 TINAG TM4SF18 TMEM163 TNS1
TRUB1 TSPAN18 TTC29 UGT1A6 UGT2A3 VSTM4 WSCD1
